# S-nitrosoglutathione binding

Organism: Macaca mulatta
Source: Gene Ontology annotations
Aspect: molecular function
Evidence codes: IEA electronic annotation

Binding to S-nitrosoglutathione, a nitrosothiol considered to be a natural nitric oxide (NO) donor involved in S-nitrosylation, and in the storage and transport of nitric oxide in biological systems.

Genes annotated directly (1):
- GSTP1 (glutathione S-transferase pi 1): enables, IEA

Identifier: GO:0035730
Synonyms: GSNO binding
Parent terms: is a anion binding; is a sulfur compound binding
